Gene list: GOBP_DTMP_CATABOLIC_PROCESS
Species: Mus musculus
Database: MSigDB 2026.2.Mm, GO biological process
Description: dTMP catabolic process
Exact source: GO:0046074

Members (9):
Nt5c3, Tymp, Dpys, Nt5c, Upp2, Nt5m, Upp1, Upb1, Dpyd
